# nucleotide salvage

Organism: Dictyostelium discoideum
Source: Gene Ontology annotations
Aspect: biological process
Evidence codes: IDA direct assay

Any process which produces a nucleotide, a compound consisting of a nucleoside that is esterified with (ortho)phosphate or an oligophosphate at any hydroxyl group on the glycose moiety, from derivatives of it without de novo synthesis.

Genes annotated directly (1):
- pyrK (UMP-CMP kinase): involved in, IDA PMID:2156849

Further genes annotated to more specific terms (13):
- adk (ATP:adenosine 5'-phosphotransferase)
- amdA (AMP deaminase)
- aprt (adenine phosphoribosyltransferase)
- DDB_G0287985 (hypothetical protein)
- DDB_G0288757 (nicotinamide-nucleotide adenylyltransferase)
- hprT (hypoxanthine phosphoribosyltransferase)
- naprt (nicotinate phosphoribosyltransferase-like protein)
- thyB (calmodulin-binding protein)
- udkA (uridine kinase)
- udkB (uridine kinase)
- udkC (adenylate cyclase domain-containing protein)
- udkD (adenylate cyclase domain-containing protein)
- uprt (uracil phosphoribosyltransferase)

Identifier: GO:0043173
Parent terms: is a nucleotide biosynthetic process; is a metabolic compound salvage
Child terms with annotated genes: pyridine nucleotide salvage (2); purine nucleotide salvage (7); pyrimidine nucleotide salvage (6)
